microRNA set: CTD-3110H11.2
Species: Homo sapiens
Database: miEAA, NPInter mature

microRNAs (1):
hsa-miR-106a-3p
